# intermembrane lipid transfer

Organism: Dictyostelium discoideum
Source: Gene Ontology annotations
Aspect: biological process
Evidence codes: IBA biological aspect of ancestor; IEA electronic annotation

The transport of lipids between membranes in which a lipid molecule is transported through an aqueous phase from the outer leaflet of a donor membrane to the outer leaflet of an acceptor membrane. This process does not require metabolic energy and can be either spontaneous or mediated by lipid transfer proteins (LTPs).

Genes annotated directly: involved in, IBA (6):
- tipC (hypothetical protein)
- vps13A (vacuolar protein sorting-associated protein 13 family protein)
- vps13B (hypothetical protein)
- vps13D (vacuolar protein sorting-associated protein 13 family protein)
- vps13E (vacuolar protein sorting-associated protein 13 family protein)
- vps13F (vacuolar protein sorting-associated protein 13 family protein)

Genes annotated directly: involved in, IEA (16):
- DDB_G0268384 (hypothetical protein)
- DDB_G0268704 (hypothetical protein)
- DDB_G0271086 (hypothetical protein)
- DDB_G0274775 (hypothetical protein)
- DDB_G0275795 (PH domain-containing protein)
- DDB_G0275959 (cellular retinaldehyde-binding/triple function domain-containing protein)
- DDB_G0278461 (hypothetical protein)
- DDB_G0292622 (hypothetical protein)
- DDB_G0293606 (cellular retinaldehyde binding/alpha-tocopherol transport family protein)
- osbH (oxysterol binding family protein, member 8)
- osbK (oxysterol binding family protein, member 11)
- pitA (hypothetical protein)
- pitB (hypothetical protein)
- pitC (phosphatidylinositol transfer protein)
- pitD (phosphatidylinositol transfer protein)
- rsc5 (cellular retinaldehyde-binding/triple function domain-containing protein)

Further genes annotated to more specific terms (1):
- DDB_G0287279 (hypothetical protein)

Identifier: GO:0120009
Parent terms: is a lipid transport; is a membrane organization
Child terms with annotated genes: intermembrane phospholipid transfer (1)
